# endosomal transport

Organism: Homo sapiens
Source: Gene Ontology annotations
Aspect: biological process
Evidence codes: IBA biological aspect of ancestor; IDA direct assay; IEA electronic annotation; IMP mutant phenotype; ISS sequence or structural similarity; NAS non-traceable author statement; TAS traceable author statement

The directed movement of substances mediated by an endosome, a membrane-bounded organelle that carries materials enclosed in the lumen or located in the endosomal membrane.

Genes annotated directly (58):
- SNX17 (sorting nexin 17): involved in, NAS PMID:12169628
- TMCC1 (transmembrane and coiled-coil domain family 1): involved in, IDA PMID:30220460; IBA
- RBSN (rabenosyn, RAB effector): involved in, NAS PMID:11062261
- LAMTOR1 (late endosomal/lysosomal adaptor, MAPK and MTOR activator 1): involved in, IEA; ISS
- WIPI1 (WD repeat domain, phosphoinositide interacting 1): involved in, IDA PMID:15020712; IMP PMID:33685363
- ABCA1 (ATP binding cassette subfamily A member 1): involved in, IDA PMID:14747463
- RAB10 (RAB10, member RAS oncogene family): involved in, IMP PMID:16641372
- RAB5C (RAB5C, member RAS oncogene family): involved in, IDA PMID:16086013; IEA
- RAB5B (RAB5B, member RAS oncogene family): involved in, IDA PMID:16086013; IEA
- WASHC2C (WASH complex subunit 2C): involved in, NAS PMID:19922875
- ALMS1 (ALMS1 centrosome and basal body associated protein): acts upstream of or within, IMP PMID:22693585
- TOM1 (target of myb1 membrane trafficking protein): involved in, TAS PMID:10329004; IDA PMID:14563850; NAS PMID:14613930; IDA PMID:26320582
- CRACR2A (calcium release activated channel regulator 2A): involved in, IDA PMID:30814157
- WASHC4 (WASH complex subunit 4): acts upstream of or within, IMP PMID:20923837 | involved in, NAS PMID:19922875; ISS; IBA; IEA
- DCLK1 (doublecortin like kinase 1): involved in, NAS PMID:14613930
- HTT (huntingtin): involved in, NAS PMID:16476778
- SNX18 (sorting nexin 18): involved in, IMP PMID:22718350; IBA; IEA
- WASHC2A (WASH complex subunit 2A): involved in, NAS PMID:19922875
- SNX9 (sorting nexin 9): involved in, IMP PMID:22718350; IBA; IEA
- SNX32 (sorting nexin 32): involved in, IDA PMID:37158588; IEA
- PICALM (phosphatidylinositol binding clathrin assembly protein): involved in, IMP PMID:16262731
- SNX33 (sorting nexin 33): involved in, IMP PMID:22718350; IBA; IEA
- CORO1C (coronin 1C): involved in, IDA PMID:30220460
- WASHC5 (WASH complex subunit 5): acts upstream of or within, IMP PMID:20923837 | involved in, NAS PMID:19922875
- RAB13 (RAB13, member RAS oncogene family): involved in, IMP PMID:18779367
- WASH4P (WASP family homolog 4, pseudogene): involved in, NAS PMID:19922875; ISS
- DPY30 (dpy-30 histone methyltransferase complex regulatory subunit): involved in, IMP PMID:19651892
- RAB5A (RAB5A, member RAS oncogene family): involved in, IMP PMID:16086013; IDA (part of protein localization to early endosome) PMID:37267905; ISS (part of membrane fusion); IEA
- SNX27 (sorting nexin 27): involved in, IMP PMID:21300787; IEA
- F8A1 (coagulation factor VIII associated 1): involved in, NAS PMID:16476778
- AP5M1 (adaptor related protein complex 5 subunit mu 1): involved in, IMP PMID:22022230; IBA
- WASH3P (WASP family homolog 3, pseudogene): involved in, NAS PMID:19922875; ISS
- VPS4A (vacuolar protein sorting 4 homolog A): involved in, IMP PMID:10637304; IMP PMID:11559748; IBA
- AP5Z1 (adaptor related protein complex 5 subunit zeta 1): involved in, IMP PMID:22022230
- ANXA8 (annexin A8): involved in, IMP PMID:18923148; IBA
- RASSF9 (Ras association domain family member 9): involved in, NAS PMID:9837933
- CDC50A (cell division cycle 50 P4-ATPase accessory subunit A): involved in, IDA PMID:21914794
- CDC50B (cell division cycle 50 P4-ATPase accessory subunit B): involved in, IDA PMID:21914794
- WASH2P (WASP family homolog 2, pseudogene): involved in, NAS PMID:19922875; ISS
- WASHC1 (WASH complex subunit 1): involved in, NAS PMID:19922875; ISS
- VPS4B (vacuolar protein sorting 4 homolog B): acts upstream of or within, IDA PMID:11563910 | involved in, IBA
- WASH6P (WASP family homolog 6, pseudogene): involved in, NAS PMID:19922875; ISS
- AP5S1 (adaptor related protein complex 5 subunit sigma 1): involved in, IMP PMID:22022230; IEA; IBA
- RAB22A (RAB22A, member RAS oncogene family): involved in, IDA PMID:11870209; IBA
- HGS (hepatocyte growth factor-regulated tyrosine kinase substrate): involved in, NAS PMID:10861283
- ARHGAP1 (Rho GTPase activating protein 1): involved in, IMP PMID:16380373
- AP5B1 (adaptor related protein complex 5 subunit beta 1): involved in, IMP PMID:22022230; IEA; IBA
- TINAGL1 (tubulointerstitial nephritis antigen like 1): involved in, TAS PMID:10799322
- BLTP1 (bridge-like lipid transfer protein family member 1): involved in, IMP PMID:30906834
- ZFYVE16 (zinc finger FYVE-type containing 16): involved in, IMP PMID:11546807; IBA
- WASHC3 (WASH complex subunit 3): involved in, NAS PMID:19922875
- RABGEF1 (RAB guanine nucleotide exchange factor 1): involved in, IDA (part of regulation of GTPase activity) PMID:11452015
- MYO5B (myosin VB): involved in, IMP PMID:21206382
- ANKFY1 (ankyrin repeat and FYVE domain containing 1): involved in, IMP PMID:24102721
- SGSM3 (small G protein signaling modulator 3): involved in, IMP PMID:16086013
- RAB35 (RAB35, member RAS oncogene family): involved in, IMP PMID:16950109; IMP PMID:21951725
- AGAP2 (ArfGAP with GTPase domain, ankyrin repeat and PH domain 2): acts upstream of or within, IDA PMID:12388557
- SQSTM1 (sequestosome 1): involved in, TAS PMID:12857745

Genes annotated directly: involved in, IEA (7):
- VTI1A (vesicle transport through interaction with t-SNAREs 1A)
- BLOC1S6 (biogenesis of lysosomal organelles complex 1 subunit 6)
- SNX1 (sorting nexin 1)
- SNX5 (sorting nexin 5)
- SNX6 (sorting nexin 6)
- SNX2 (sorting nexin 2)
- NSG1 (neuronal vesicle trafficking associated 1)

Genes annotated directly: involved in, IBA (18):
RAB31, ARL8A, EPS15, ANXA8L1, REPS1, SNAPIN, ITSN2, EPS15L1, ALS2, ITSN1, VPS16, ALS2CL, BLOC1S2, REPS2, ARL8B, CLEC16A, BLOC1S1, ZFYVE9

Complexes and other annotated entities (11):
- Huntingtin-HAP40 endosomal complex: involved in, NAS PMID:16476778
- WASH complex, variant WASH2P/WASHC2A: involved in, NAS PMID:19922875
- WASH complex, variant WASH2P/WASHC2C: involved in, NAS PMID:19922875
- WASH complex, variant WASH3P/WASHC2A: involved in, NAS PMID:19922875
- WASH complex, variant WASH3P/WASHC2C: involved in, NAS PMID:19922875
- WASH complex, variant WASH4P/WASHC2A: involved in, NAS PMID:19922875
- WASH complex, variant WASH4P/WASHC2C: involved in, NAS PMID:19922875
- WASH complex, variant WASH6P/WASHC2A: involved in, NAS PMID:19922875
- WASH complex, variant WASH6P/WASHC2C: involved in, NAS PMID:19922875
- WASH complex, variant WASHC1/WASHC2A: involved in, NAS PMID:19922875
- WASH complex, variant WASHC1/WASHC2C: involved in, NAS PMID:19922875

Further genes annotated to more specific terms (211):
VPS37A, VPS35L, SNX4, VPS53, CHMP5, EIPR1, VPS28, RAB11B, DOP1A, RAB8B, RAB9A, RGP1, RAB17, UBAP1, CHMP2A, SNX8, UBXN6, CHMP2B, STX6, BAIAP3, RUFY4, WDR91, RAB9B, WDR81, YKT6,
TRARG1, PTPN23, RAB7A, ANKRD50, DNAJC13, SNX7, GRIP2, EVI5, RILP, PIKFYVE, STX10, GOSR1, VAMP3, TRAPPC2L, VPS52, TBC1D5, RAB11FIP3, RUFY1, COMMD4, DENND2A, RAB7B, ACAP2, CLTC, WIPF3, SNX31,
GGA3, AP1G1, GCC2, COMMD3, MICALL2, ATP6AP1, SORL1, TBC1D10A, CHMP4C, SORT1, SNAP23, SNX16, CHMP6, GGA1, DOP1B, PIK3C3, COMMD7, VPS36, SGSM2, AP3D1, HOOK1, RAB6B, VPS25, SCRIB, VPS26C,
TBC1D14, EHD3, PDCD6IP, COMMD1, ATG14, CLTCL1, EEA1, ARL1, RAB11FIP4, TMEM50A, LRRC7, TBC1D10B, DENND5A, TMEM50B, TRAPPC10, DYNC1LI1, MON2, STX16, CHMP1A, CHMP4B, CHMP1B, BLTP3B, ARL4C, VTI1B, EHD4,
TMEM87A, MVB12A, CHMP4BP1, HEATR5B, PREPL, EHD1, VPS29, VPS26B, SNF8, SEC16A, RAB14, COMMD8, VPS50, CCDC22, STX8, UBE2O, DENND1A, STX12, CHMP4A, SNX12, SPAG9, VPS13B, MAGEL2, VPS37B, VPS37D,
LEPROTL1, ARF6, LMTK2, TRAPPC2, HEATR5A, RAB6D, FHIP1B, EHBP1L1, VPS54, COMMD10, DENND1B, ERC1, RNF126, BECN1, STX5, COMMD9, DCTN1, CMTM6, PHETA2, SNX30, TMF1, RHOBTB3, HOOK2, GRIP1, VTA1,
LAPTM4B, TMEM87B, TBC1D17, CCDC93, PHETA1, STAM2, VPS35, DENND10, VPS39, COMMD6, ANKRD27, RAB4B, ENTR1, VPS26A, MICALL1, RAB6C, RAB41, MVB12B, RIC1, RAB11A, PIK3R4, VPS51, RAB12, GBF1, EHD2,
CHMP3, TSG101, COMMD2, STAM, VPS37C, HOOK3, VAMP4, VCP, SNX3, SLC66A2, TRAPPC9, CHMP7, LYST, SEC23A, RAB8A, TBC1D23, EMP2, AKTIP, BTBD8, RAB29, TRIM27, CLN5, COMMD5, TRAPPC2B, TBC1D10C,
ARFRP1, RAB6A, LEPROT, RCSD1, MYO1D, DENND1C, BET1L, DMXL1, DMXL2, EHBP1, KIF16B

Identifier: GO:0016197
Synonyms: endosome localisation
Parent terms: is a vesicle-mediated transport; is a intracellular transport
Child terms with annotated genes: endocytic recycling (99); endosome transport via multivesicular body sorting pathway (41); retrograde transport, endosome to Golgi (106); trans-Golgi network to recycling endosome transport (1); vesicle-mediated transport between endosomal compartments (26); synaptic vesicle endosomal processing (9)
